GTEx eQTL 2025
Organism: Homo sapiens
Source: Harmonizome
Significance values for all gene-SNP pairs testing likelihood that SNP affects gene expression

## chr4_69545677_A_T_b38
SNP on Chromosome 4 (Genotype Tissue Expression, rs6823947)
Genes: UGT2B4

## chr5_103560699_T_C_b38
SNP on Chromosome 5 (Genotype Tissue Expression, rs11750858)
Genes: NUDT12

## chr2_112363338_T_A_b38
SNP on Chromosome 2 (Genotype Tissue Expression, rs370635109)
Genes: RGPD8

## chr14_50896252_T_C_b38
SNP on Chromosome 14 (Genotype Tissue Expression, rs28848529)
Genes: ABHD12B

## chr12_11048143_T_C_b38
SNP on Chromosome 12 (Genotype Tissue Expression, rs61912885)
Genes: TAS2R43

## chr12_85623841_T_A_b38
SNP on Chromosome 12 (Genotype Tissue Expression, rs2405254)
Genes: RASSF9

## chr12_10010780_C_T_b38
SNP on Chromosome 12 (Genotype Tissue Expression, rs1359083)
Genes: CLEC12B

## chr16_370673_A_G_b38
SNP on Chromosome 16 (Genotype Tissue Expression, rs116709976)
Genes: MRPL30

## chr6_32177428_C_T_b38
SNP on Chromosome 6 (Genotype Tissue Expression, rs3134947)
Genes: RNF5

## chr2_86349102_A_G_b38
SNP on Chromosome 2 (Genotype Tissue Expression, rs13425101)
Genes: REEP1

## chr12_31060697_C_T_b38
SNP on Chromosome 12 (Genotype Tissue Expression, rs4537846)
Genes: DDX11

## chr8_74338304_G_C_b38
SNP on Chromosome 8 (Genotype Tissue Expression, rs2975202)
Genes: JPH1

## chr7_6586581_T_A_b38
SNP on Chromosome 7 (Genotype Tissue Expression, rs12702530)
Genes: ZDHHC4

## chr1_200905101_G_C_b38
SNP on Chromosome 1 (Genotype Tissue Expression, rs35730213)
Genes: INAVA

## chr2_171524977_G_A_b38
SNP on Chromosome 2 (Genotype Tissue Expression, rs151054210)
Genes: CYBRD1

## chr7_149885658_T_C_b38
SNP on Chromosome 7 (Genotype Tissue Expression, rs6976451)
Genes: ATP6V0E2

## chr7_134299680_C_T_b38
SNP on Chromosome 7 (Genotype Tissue Expression, rs2075372)
Genes: SLC35B4

## chr6_10545568_C_T_b38
SNP on Chromosome 6 (Genotype Tissue Expression, rs34435732)
Genes: GCNT2

## chr17_82200780_T_G_b38
SNP on Chromosome 17 (Genotype Tissue Expression, rs8079389)
Genes: CCDC57

## chr3_41800637_C_T_b38
SNP on Chromosome 3 (Genotype Tissue Expression, rs6599178)
Genes: ULK4

## chr1_112396295_C_T_b38
SNP on Chromosome 1 (Genotype Tissue Expression, rs2488765)
Genes: CTTNBP2NL

## chr16_81094409_G_T_b38
SNP on Chromosome 16 (Genotype Tissue Expression, rs6420418)
Genes: GCSH

## chr19_8330526_T_C_b38
SNP on Chromosome 19 (Genotype Tissue Expression, rs3965185)
Genes: RPS28

## chr11_64322950_G_A_b38
SNP on Chromosome 11 (Genotype Tissue Expression, rs7947143)
Genes: PLCB3, ESRRA

## chr17_36446445_T_C_b38
SNP on Chromosome 17 (Genotype Tissue Expression, rs4795136)
Genes: TBC1D3I

## chr1_74767924_G_C_b38
SNP on Chromosome 1 (Genotype Tissue Expression, rs7540514)
Genes: TYW3

## chr6_32606872_C_A_b38
SNP on Chromosome 6 (Genotype Tissue Expression, rs9271009)
Genes: HLA-DRB1

## chr16_369733_A_C_b38
SNP on Chromosome 16 (Genotype Tissue Expression, rs114829852)
Genes: MRPL30

## chr12_6473112_T_C_b38
SNP on Chromosome 12 (Genotype Tissue Expression, rs10849466)
Genes: VAMP1

## chr19_6754177_T_C_b38
SNP on Chromosome 19 (Genotype Tissue Expression, rs2305807)
Genes: SH2D3A

